# CCR1 chemokine receptor binding (GO:0031726)

Organism: Mus musculus
Source: miEAA, GO Annotations indirect mature

microRNAs (14):
mmu-miR-10a-5p, mmu-miR-10b-5p, mmu-miR-1192, mmu-miR-214-3p, mmu-miR-27a-3p, mmu-miR-27b-3p, mmu-miR-3086-3p, mmu-miR-339-5p, mmu-miR-3473c, mmu-miR-495-3p, mmu-miR-665-3p, mmu-miR-673-5p, mmu-miR-706, mmu-miR-761
